# negative regulation of CD4 production (GO:0045225)

Organism: Homo sapiens
Source: miEAA, GO Annotations indirect mature

microRNAs (2):
hsa-miR-335-5p, hsa-miR-16-5p
